# HTATIP2 (HIV-1 Tat interactive protein 2)

Organism: Homo sapiens
Source: TFLink, small- and large-scale evidence

Targets (3):
SPP1, VEGFA, MMP2
